positive regulation of response to biotic stimulus
Homo sapiens, Harmonizome dataset GO Biological Process Annotations

Any process that activates or increases the frequency, rate, or extent of a response to biotic stimulus. (Gene Ontology, GO_0002833)

Link: http://amigo.geneontology.org/amigo/term/GO:0002833
Set type: biological process
Association: gene-biological process associations from curated gene annotations
Measurement: association by literature curation

Genes (23):
- HRG (histidine rich glycoprotein)
- SASH1 (SAM and SH3 domain containing 1)
- NOD2 (nucleotide binding oligomerization domain containing 2)
- DHX58 (DExH-box helicase 58)
- F2RL1 (F2R like trypsin receptor 1)
- TRIM15 (tripartite motif containing 15)
- LY86 (lymphocyte antigen 86)
- CRTAM (cytotoxic and regulatory T cell molecule)
- ANKRD17 (ankyrin repeat domain 17)
- ACOD1 (aconitate decarboxylase 1)
- HSPD1 (heat shock protein family D (Hsp60) member 1)
- TRAF6 (TNF receptor associated factor 6)
- DDX60 (DExD/H-box helicase 60)
- IL12A (interleukin 12A)
- IL12B (interleukin 12B)
- NECTIN2 (nectin cell adhesion molecule 2)
- LY96 (lymphocyte antigen 96)
- PVR (PVR cell adhesion molecule)
- CD180 (CD180 molecule)
- PRKCA (protein kinase C alpha)
- CD226 (CD226 molecule)
- MIF (macrophage migration inhibitory factor)
- USP17L2 (ubiquitin specific peptidase 17 like family member 2)
